Organism: Mus musculus
Source: TISSUES (Jensen lab), knowledge channel; confidence from 1 to 5
Aspect: BrendaTissueOBO

Genes annotated directly (2):
- Adam15 (ADAM metallopeptidase domain 15): confidence 4, UniProtKB-RC
- Arhgef2 (Rho/Rac guanine nucleotide exchange factor 2): confidence 4, UniProtKB-RC

Term: myeloid dendritic cell
The most common division of dendritic cells is myeloid versus plasmacytoid. The myeloid dendritic cells are developed from myeloid precursors and are most similar to monocytes. They are made up of at least two subsets: 1. the more common mDC-1, which is a major stimulator of T cells and 2. the extremely rare mDC-2, which may have a function in fighting wound infection. They secrete IL-12.
Identifier: BTO:0004721
Parent terms: is a dendritic cell
